Organism: Xenopus laevis
Source: Gene Ontology annotations
Aspect: biological process
Evidence codes: IEA electronic annotation; ISS sequence or structural similarity

Genes annotated directly (1):
- tnfaip1.L (TNF alpha induced protein 1 L homeolog): acts upstream of or within, ISS

Genes annotated directly: acts upstream of or within, IEA (93):
- c8b.L (complement C8 beta chain L homeolog)
- cd40.L (CD40 molecule, TNF receptor superfamily member 5 L homeolog)
- nfil3.L (nuclear factor, interleukin 3 regulated L homeolog)
- tnfsf15.S (TNF superfamily member 15 S homeolog)
- eda.L (ectodysplasin A L homeolog)
- lif.L (LIF, interleukin 6 family cytokine L homeolog)
- mhc2-dbb.L (major histocompatibility complex, class II, DB beta L homeolog)
- csf3.L (colony stimulating factor 3 L homeolog)
- tlr6.L (toll like receptor 6 L homeolog)
- was.S (WASP actin nucleation promoting factor S homeolog)
- c7.S (complement C7 S homeolog)
- eda.S (ectodysplasin A S homeolog)
- cxcl10.L (C-X-C motif chemokine ligand 10 L homeolog)
- c6.L (complement C6, gene 1 L homeolog)
- il15.S (interleukin 15 S homeolog)
- cxcl12.S (C-X-C motif chemokine ligand 12 S homeolog)
- c8a.L (complement C8 alpha chain L homeolog)
- cxcl8b.2.L (C-X-C motif chemokine ligand 8b gene 2 L homeolog)
- enpp2.L (ectonucleotide pyrophosphatase/phosphodiesterase 2 L homeolog)
- hla-dra.L (major histocompatibility complex, class II, DR alpha L homeolog)
- cxcl8a.L (C-X-C motif chemokine ligand 8a gene 1 L homeolog)
- c6.2.L (complement C6, gene 2 L homeolog)
- cxcl2.S (C-X-C motif chemokine ligand 2 S homeolog)
- il10.S (interleukin 10 S homeolog)
- ripk2.S (receptor interacting serine/threonine kinase 2 S homeolog)
- lta.S (lymphotoxin alpha S homeolog)
- faslg.S (Fas ligand S homeolog)
- lta.L (lymphotoxin alpha L homeolog)
- tlr2.S (toll like receptor 2 S homeolog)
- b2m.S (beta-2-microglobulin S homeolog)
- cst7.L (cystatin F L homeolog)
- cxcl8b.S (C-X-C motif chemokine ligand 8b gene 1 S homeolog)
- cxcl8a.S (C-X-C motif chemokine ligand 8a gene 1 S homeolog)
- enpp1.L (ectonucleotide pyrophosphatase/phosphodiesterase 1 L homeolog)
- tnf.S (tumor necrosis factor S homeolog)
- nfil3.S (nuclear factor, interleukin 3 regulated S homeolog)
- mhc2-daa.L (major histocompatibility complex, class II, DA alpha)
- cxcl14.L (chemokine (C-X-C motif) ligand 14 L homeolog)
- cxcl8a.2.S (C-X-C motif chemokine ligand 8a gene 2 S homeolog)
- c9.L (complement C9 L homeolog)
- endou.L (endonuclease, poly(U) specific L homeolog)
- ccl4.L (C-C motif chemokine ligand 4 L homeolog)
- ifng.L (interferon gamma L homeolog)
- ccl20.L (C-C motif chemokine ligand 20 L homeolog)
- tlr1.L (toll-like receptor 1 L homeolog)
- cd28.L (CD28 molecule L homeolog)
- tnfsf13b.L (TNF superfamily member 13b L homeolog)
- il1b.S (interleukin 1 beta S homeolog)
- tnfsf10l.L (tumor necrosis factor (ligand) superfamily, member 10 like L homeolog)
- cd74.L (CD74 molecule L homeolog)
- ptx3.S (pentraxin 3 S homeolog)
- tnfrsf14.L (TNF receptor superfamily member 14 L homeolog)
- tlr5.L (toll like receptor 5 L homeolog)
- was.L (WASP actin nucleation promoting factor L homeolog)
- tnfsf15.L (TNF superfamily member 15 L homeolog)
- ltb.S (lymphotoxin beta S homeolog)
- ltbr.L (lymphotoxin beta receptor L homeolog)
- cd74.S (CD74 molecule S homeolog)
- ccl5.L (chemokine (C-C motif) ligand 5 L homeolog)
- il10.L (interleukin 10 L homeolog)
- tnf.L (tumor necrosis factor L homeolog)
- ccr2.L (chemokine (C-C motif) receptor 2 L homeolog)
- colec12.S (collectin subfamily member 12 S homeolog)
- csf3.S (colony stimulating factor 3 S homeolog)
- tnfsf10.L (TNF superfamily member 10 L homeolog)
- mhc2-dma.S (major histocompatibility complex, class II, DM alpha S homeolog)
- cxcl8a.2.L (C-X-C motif chemokine ligand 8a gene 2 L homeolog)
- vtn.L (vitronectin L homeolog)
- cxcl12.L (C-X-C motif chemokine ligand 12 L homeolog)
- ripk2.L (receptor interacting serine/threonine kinase 2 L homeolog)
- ccr7.L (C-C motif chemokine receptor 7 L homeolog)
- ifn3.S (type I intron-containing interferon 3 S homeolog)
- faslg.L (Fas ligand L homeolog)
- irak1bp1.S (interleukin 1 receptor associated kinase 1 binding protein 1 S homeolog)
- ccr7.S (C-C motif chemokine receptor 7 S homeolog)
- colec12.L (collectin subfamily member 12 L homeolog)
- cxcl10.S (C-X-C motif chemokine ligand 10 S homeolog)
- cxcl13.L (C-X-C motif chemokine ligand 13 L homeolog)
- cst7.S (cystatin F S homeolog)
- fas.L (Fas cell surface death receptor L homeolog)
- tnfsf11.S (TNF superfamily member 11 S homeolog)
- cd40lg.L (CD40 ligand (TNF superfamily, member 5, hyper-IgM syndrome) L homeolog)
- enpp2.S (ectonucleotide pyrophosphatase/phosphodiesterase 2 S homeolog)
- ifng.S (interferon gamma S homeolog)
- cd28.S (CD28 molecule S homeolog)
- ptx3.L (pentraxin 3 L homeolog)
- mhc2-dab.L (major histocompatibility complex, class II, DA beta L homeolog)
- mhc2-dba.L (major histocompatibility complex, class II, DB alpha L homeolog)
- mhc2-daal.L (major histocompatibility complex, class II, DA alpha like L homeolog)
- il21.S (interleukin 21 S homeolog)
- tnfsf10.S (TNF superfamily member 10 S homeolog)
- mhc2-dcb.L (major histocompatibility complex, class II, DC beta L homeolog)
- XB22061511.L (uncharacterized XB22061511 L homeolog)

Further genes annotated to more specific terms (62):
batf.L, bpi.4.L, bpi.L, bpi5.L, c1s.L, c2.L, c3.L, c8g.S, cfb.L, cfb.S, colec11.L, cracr2a.S, cybc1.L, dapk1.L, dapk1.S, dhx15.S, fcn1.L, fcn1.S, irak1.S, irak4.L, levi.L, magainins.L, masp1.S, masp2.S, MGC130869.L,
MGC79670.L, mid1l2.L, nbn.L, pglyrp1.S, pgq.L, pld3.L, pycard.L, rab44.L, rnf168.L, rnf8.L, rnf8.S, sanbr.L, sbno2.L, sbno2.S, stat1.L, stat1.S, stat4.L, tbk1.L, tifa.S, tlr3.L, traf3.L, traf3.S, trim14.S, trim21.L, trim25.L,
trim25.S, trim39l.2.S, trim39l.L, trim47.L, trim65.L, trim8.L, trim8.S, XB5729975.S, XB5762393.S, XB5765006.S, XB5772270.L, xt6l.L

GO term: immune response
Any immune system process that functions in the calibrated response of an organism to a potential internal or invasive threat.
Identifier: GO:0006955
Parent terms: is a immune system process; is a response to stimulus
Child terms with annotated genes: adaptive immune response (7); cell activation involved in immune response (10); humoral immune response (16); type 2 immune response (1); innate immune response (44)
